negative regulation of epithelial cell differentiation involved in kidney development
Homo sapiens, miEAA, miRPathDB GO Biological process mature

microRNAs (3):
- hsa-miR-21-5p
- hsa-miR-34a-5p
- hsa-miR-451a
